competitive fitness: decreased (part 14 of 27)
Saccharomyces cerevisiae S288C, Saccharomyces Genome Database phenotype annotations

The ability of a mutant strain to grow or survive under conditions of direct competition with wild type or other mutants.

Child terms with annotated genes: competitive fitness: decreased (ethanol) (1102); competitive fitness: decreased (nystatin) (126); competitive fitness: decreased (sodium chloride) (94); competitive fitness: decreased (galactose) (20); competitive fitness: decreased (glucitol) (15)

Genes whose perturbation gives this phenotype, continued:
- OSH6: null, competitive growth, minimal medium, Relative fitness score: 0.957 PMID:18622397
- OST1 (dolichyl-diphosphooligosaccharide--protein glycotransferase subunit OST1): reduction of function, competitive growth, minimal medium, Relative fitness score: 0.985 PMID:18622397
- OST2: reduction of function, competitive growth, minimal medium, Relative fitness score: 0.881 PMID:18622397
- OST3: null, homozygous diploid, competitive growth, YPD, Relative fitness score: 0.932 PMID:15716499; null, homozygous diploid, competitive growth, YPD (16 h) PMID:16738548; null, competitive growth, minimal medium, Relative fitness score: 0.999 PMID:18622397; 4 more
- OST4: null, competitive growth, minimal medium, Relative fitness score: 0.985 PMID:18622397
- OST5: null, homozygous diploid, competitive growth, synthetic oak exudate medium (OAK) PMID:23103169
- OST6: null, competitive growth, minimal medium, Relative fitness score: 0.977 PMID:18622397; null, homozygous diploid, competitive growth, synthetic complete medium (SC) PMID:23103169
- OSW1: null, competitive growth, minimal medium, Relative fitness score: 0.999 PMID:18622397
- OSW7: null, competitive growth, minimal medium, Relative fitness score: 0.944 PMID:18622397; null, homozygous diploid, competitive growth, synthetic complete medium (SC) PMID:23103169
- OTU2: null, competitive growth, minimal medium, Relative fitness score: 0.938 PMID:18622397; null, homozygous diploid, competitive growth, synthetic complete medium (SC) PMID:23103169
- OXA1: null, homozygous diploid, competitive growth, YPD, Relative fitness score: 0.847 PMID:15716499; null, homozygous diploid, competitive growth, YPD PMID:23103169; null, homozygous diploid, competitive growth, glycerol medium (YPG) PMID:23103169; 3 more
- OXP1: null, competitive growth, minimal medium, Relative fitness score: 0.993 PMID:18622397
- OXR1: null, competitive growth, minimal medium, Relative fitness score: 0.973 PMID:18622397; null, homozygous diploid, competitive growth, glycerol medium (YPG) PMID:23103169; null, homozygous diploid, competitive growth, synthetic complete medium (SC) PMID:23103169; 1 more
- OYE2: null, competitive growth, minimal medium, Relative fitness score: 0.995 PMID:18622397; null, homozygous diploid, competitive growth, YPD PMID:23103169; null, homozygous diploid, competitive growth, glycerol medium (YPG) PMID:23103169
- OYE3: null, competitive growth, minimal medium, Relative fitness score: 0.993 PMID:18622397
- PAA1: null, competitive growth, minimal medium, Relative fitness score: 0.915 PMID:18622397; null, homozygous diploid, competitive growth, synthetic oak exudate medium (OAK) PMID:23103169
- PAB1: null, heterozygous diploid, competitive growth, YPD, Relative fitness score: 0.964 PMID:15716499
- PAC1: null, competitive growth, minimal medium, Relative fitness score: 0.948 PMID:18622397; null, homozygous diploid, competitive growth, glycerol medium (YPG) PMID:23103169; null, homozygous diploid, competitive growth, rich medium (YPD) w/6% ethanol (ETH) PMID:23103169; 2 more
- PAC10: null, homozygous diploid, competitive growth, YPD, Relative fitness score: 0.865 PMID:15716499; null, homozygous diploid, competitive growth, YPD (16 h) PMID:16738548; null, competitive growth, minimal medium, Relative fitness score: 0.966 PMID:18622397; 6 more
- PAC11: null, competitive growth, minimal medium, Relative fitness score: 0.99 PMID:18622397; null, homozygous diploid, competitive growth, glycerol medium (YPG) PMID:23103169; null, homozygous diploid, competitive growth, rich medium (YPD) w/6% ethanol (ETH) PMID:23103169; 1 more
- PAC2: null, homozygous diploid, competitive growth, rich medium (YPD) w/6% ethanol (ETH) PMID:23103169
- PAF1: null, heterozygous diploid, competitive growth, YPD, Relative fitness score: 0.965 PMID:15716499; null, homozygous diploid, competitive growth, YPD, Relative fitness score: 0.867 PMID:15716499; null, homozygous diploid, competitive growth, YPD PMID:23103169; 4 more
- PAH1: null, competitive growth, minimal medium, Relative fitness score: 0.988 PMID:18622397; overexpression, competitive growth, decreased abundance within the barFLEX overexpression collection arrayed after 20 generations of poo PMID:23050238
- PAI3: null, competitive growth, minimal medium, Relative fitness score: 0.977 PMID:18622397
- PAL1 (Pal1p): null, homozygous diploid, competitive growth, YPD, Relative fitness score: 0.937 PMID:15716499; null, competitive growth, minimal medium, Relative fitness score: 0.961 PMID:18622397
- PAM1: null, competitive growth, minimal medium, Relative fitness score: 0.995 PMID:18622397; overexpression, competitive growth, decreased abundance within the barFLEX overexpression collection arrayed after 20 generations of poo PMID:23050238
- PAM17 (Pam17p): null, competitive growth, minimal medium, Relative fitness score: 0.944 PMID:18622397; null, homozygous diploid, competitive growth, glycerol medium (YPG) PMID:23103169; null, homozygous diploid, competitive growth, rich medium (YPD) w/6% ethanol (ETH) PMID:23103169; 1 more
- PAM18: reduction of function, competitive growth, minimal medium, Relative fitness score: 0.944 PMID:18622397
- PAN1: null, heterozygous diploid, competitive growth, YPD, Relative fitness score: 0.957 PMID:15716499; reduction of function, competitive growth, minimal medium, Relative fitness score: 0.999 PMID:18622397
- PAN3 (PAN-complex poly(A)-binding subunit PAN3): null, homozygous diploid, competitive growth, synthetic oak exudate medium (OAK) PMID:23103169
- PAN6: null, competitive growth, minimal medium, Relative fitness score: 0.959 PMID:18622397
- PAP2: null, homozygous diploid, competitive growth, YPD, Relative fitness score: 0.908 PMID:15716499; null, homozygous diploid, competitive growth, YPD (16 h) PMID:16738548; null, homozygous diploid, competitive growth, YPD PMID:23103169; 4 more
- PAR32 (Par32p): null, systematic mutation set, alkaline conditions (pH 8) PMID:12140549; null, competitive growth, minimal medium, Relative fitness score: 0.946 PMID:18622397; null, homozygous diploid, competitive growth, YPD PMID:23103169; 4 more
- PAT1: null, homozygous diploid, competitive growth, YPD, Relative fitness score: 0.897 PMID:15716499; null, homozygous diploid, competitive growth, YPD (16 h) PMID:16738548; null, competitive growth, minimal medium, Relative fitness score: 0.829 PMID:18622397; 5 more
- PAU11: null, competitive growth, minimal medium, Relative fitness score: 0.991 PMID:18622397; null, homozygous diploid, competitive growth, conditions that mimic Phase II of a batch fermentation (equi PMID:24040173
- PAU2: null, competitive growth, minimal medium, Relative fitness score: 0.998 PMID:18622397; null, homozygous diploid, competitive growth, rich medium (YPD) w/6% ethanol (ETH) PMID:23103169
- PAU23: null, competitive growth, minimal medium, Relative fitness score: 0.983 PMID:18622397
- PAU4: null, competitive growth, minimal medium, Relative fitness score: 0.986 PMID:18622397; null, homozygous diploid, competitive growth, glycerol medium (YPG) PMID:23103169
- PAU5: null, competitive growth, minimal medium, Relative fitness score: 0.958 PMID:18622397
- PAU7: null, competitive growth, minimal medium, Relative fitness score: 0.997 PMID:18622397
- PAU8: null, competitive growth, minimal medium, Relative fitness score: 0.967 PMID:18622397
- PBA1: null, competitive growth, minimal medium, Relative fitness score: 0.996 PMID:18622397; null, homozygous diploid, competitive growth, glycerol medium (YPG) PMID:23103169; null, homozygous diploid, competitive growth, synthetic complete medium (SC) PMID:23103169
- PBI1: null, competitive growth, minimal medium, Relative fitness score: 0.994 PMID:18622397
- PBI2: null, competitive growth, minimal medium, Relative fitness score: 0.999 PMID:18622397
- PBP1: overexpression, competitive growth, decreased abundance within the barFLEX overexpression collection arrayed after 20 generations of poo PMID:23050238; null, homozygous diploid, competitive growth, glycerol medium (YPG) PMID:23103169; null, homozygous diploid, competitive growth, synthetic complete medium (SC) PMID:23103169; 1 more
- PBP2: overexpression, competitive growth, decreased abundance within the barFLEX overexpression collection arrayed after 20 generations of poo PMID:23050238
- PBR1: reduction of function, competitive growth, minimal medium, Relative fitness score: 0.948 PMID:18622397
- PBS2: null, systematic mutation set, alkaline conditions (pH 8) PMID:12140549; null, competitive growth, minimal medium, Relative fitness score: 0.994 PMID:18622397; overexpression, competitive growth, decreased abundance within the barFLEX overexpression collection arrayed after 20 generations of poo PMID:23050238; 1 more
- PCA1: null, competitive growth, minimal medium, Relative fitness score: 0.992 PMID:18622397; null, homozygous diploid, competitive growth, rich medium (YPD) w/6% ethanol (ETH) PMID:23103169; null, homozygous diploid, competitive growth, synthetic oak exudate medium (OAK) PMID:23103169
- PCI8: null, competitive growth, minimal medium, Relative fitness score: 0.992 PMID:18622397
- PCK1: null, competitive growth, minimal medium, Relative fitness score: 0.968 PMID:18622397
- PCL1: null, competitive growth, minimal medium, Relative fitness score: 0.989 PMID:18622397; null, homozygous diploid, competitive growth, glycerol medium (YPG) PMID:23103169; null, homozygous diploid, competitive growth, synthetic complete medium (SC) PMID:23103169
- PCL2: null, systematic mutation set, synthetic complete medium (SC) PMID:12140549
- PCL6 (Pcl6p): null, systematic mutation set, alkaline conditions (pH 8) PMID:12140549; null, competitive growth, minimal medium, Relative fitness score: 0.978 PMID:18622397; null, homozygous diploid, competitive growth, glycerol medium (YPG) PMID:23103169; 2 more
- PCL7: null, competitive growth, minimal medium, Relative fitness score: 0.954 PMID:18622397
- PCL8: null, competitive growth, minimal medium, Relative fitness score: 0.997 PMID:18622397; overexpression, competitive growth, decreased abundance within the barFLEX overexpression collection arrayed after 20 generations of poo PMID:23050238
- PCL9: null, competitive growth, minimal medium, Relative fitness score: 0.943 PMID:18622397
- PCM1 (phosphoacetylglucosamine mutase PCM1): reduction of function, competitive growth, minimal medium, Relative fitness score: 0.961 PMID:18622397
- PCP1: null, homozygous diploid, competitive growth, YPD, Relative fitness score: 0.794 PMID:15716499; null, competitive growth, minimal medium, Relative fitness score: 0.78 PMID:18622397; null, homozygous diploid, competitive growth, YPD PMID:23103169; 4 more
- PCT1: overexpression, competitive growth, decreased abundance within the barFLEX overexpression collection arrayed after 20 generations of poo PMID:23050238; null, homozygous diploid, competitive growth, synthetic oak exudate medium (OAK) PMID:23103169
- PDA1: null, homozygous diploid, competitive growth, YPD, Relative fitness score: 0.939 PMID:15716499; null, homozygous diploid, competitive growth, YPD (16 h) PMID:16738548; null, competitive growth, minimal medium, Relative fitness score: 0.945 PMID:18622397; 4 more
- PDB1: null, homozygous diploid, competitive growth, YPD, Relative fitness score: 0.928 PMID:15716499; null, homozygous diploid, competitive growth, YPD (16 h) PMID:16738548; null, competitive growth, minimal medium, Relative fitness score: 0.956 PMID:18622397; 3 more
- PDC1 (indolepyruvate decarboxylase 1): null, competitive growth, minimal medium, Relative fitness score: 0.95 PMID:18622397; null, homozygous diploid, competitive growth, YPD PMID:23103169; null, homozygous diploid, competitive growth, glycerol medium (YPG) PMID:23103169; 3 more
- PDC5: null, competitive growth, minimal medium, Relative fitness score: 0.986 PMID:18622397
- PDC6: null, competitive growth, minimal medium, Relative fitness score: 0.942 PMID:18622397; null, homozygous diploid, competitive growth, synthetic oak exudate medium (OAK) PMID:23103169
- PDE1: null, competitive growth, minimal medium, Relative fitness score: 0.999 PMID:18622397
- PDE2: overexpression, competitive growth, decreased abundance within the barFLEX overexpression collection arrayed after 20 generations of poo PMID:23050238; null, homozygous diploid, competitive growth, YPD PMID:23103169; null, homozygous diploid, competitive growth, rich medium (YPD) w/6% ethanol (ETH) PMID:23103169; 2 more
- PDH1: null, competitive growth, minimal medium, Relative fitness score: 0.998 PMID:18622397; null, homozygous diploid, competitive growth, glycerol medium (YPG) PMID:23103169; null, homozygous diploid, competitive growth, synthetic complete medium (SC) PMID:23103169
- PDI1: reduction of function, competitive growth, minimal medium, Relative fitness score: 0.996 PMID:18622397
- PDP3: null, competitive growth, minimal medium, Relative fitness score: 0.992 PMID:18622397
- PDR1: null, competitive growth, minimal medium, Relative fitness score: 0.984 PMID:18622397
- PDR12: null, competitive growth, minimal medium, Relative fitness score: 0.993 PMID:18622397; null, homozygous diploid, competitive growth, conditions that mimic Phase II of a batch fermentation (equi PMID:24040173
- PDR15 (ATP-binding cassette multidrug transporter PDR15): null, competitive growth, minimal medium, Relative fitness score: 0.998 PMID:18622397
- PDR16 (phosphatidylinositol transporter): null, systematic mutation set, alkaline conditions (pH 8) PMID:12140549; null, homozygous diploid, competitive growth, synthetic complete medium (SC) PMID:23103169
- PDR17: null, homozygous diploid, competitive growth, synthetic oak exudate medium (OAK) PMID:23103169
- PDR3: null, homozygous diploid, competitive growth, rich medium (YPD) w/6% ethanol (ETH) PMID:23103169
- PDR8: null, competitive growth, minimal medium, Relative fitness score: 0.969 PMID:18622397; null, homozygous diploid, competitive growth, synthetic complete medium (SC) PMID:23103169
- PDS1: overexpression, competitive growth, decreased abundance within the barFLEX overexpression collection arrayed after 20 generations of poo PMID:23050238
- PDS5: reduction of function, competitive growth, minimal medium, Relative fitness score: 0.999 PMID:18622397
- PDX1: null, systematic mutation set, synthetic complete medium (SC) PMID:12140549; null, competitive growth, minimal medium, Relative fitness score: 0.993 PMID:18622397; null, homozygous diploid, competitive growth, glycerol medium (YPG) PMID:23103169; 1 more
- PDX3 (pyridoxamine-phosphate oxidase PDX3): null, systematic mutation set, synthetic complete medium (SC) PMID:12140549; null, homozygous diploid, competitive growth, YPD, Relative fitness score: 0.917 PMID:15716499; null, homozygous diploid, competitive growth, YPD PMID:23103169; 4 more
- PEA2: null, competitive growth, minimal medium, Relative fitness score: 0.84 PMID:18622397; null, homozygous diploid, competitive growth, rich medium (YPD) w/6% ethanol (ETH) PMID:23103169; null, homozygous diploid, competitive growth, synthetic complete medium (SC) PMID:23103169
- PEF1: null, competitive growth, minimal medium, Relative fitness score: 0.955 PMID:18622397; null, homozygous diploid, competitive growth, synthetic complete medium (SC) PMID:23103169
- PEP1 (type I sorting receptor): null, competitive growth, minimal medium, Relative fitness score: 0.989 PMID:18622397; overexpression, competitive growth, decreased abundance within the barFLEX overexpression collection arrayed after 20 generations of poo PMID:23050238; null, homozygous diploid, competitive growth, synthetic complete medium (SC) PMID:23103169; 1 more
- PEP12: null, homozygous diploid, competitive growth, YPD, Relative fitness score: 0.898 PMID:15716499; null, homozygous diploid, competitive growth, YPD (16 h) PMID:16738548; null, homozygous diploid, competitive growth, YPD PMID:23103169; 4 more
- PEP3 (tethering complex subunit PEP3): null, homozygous diploid, competitive growth, YPD, Relative fitness score: 0.875 PMID:15716499; null, homozygous diploid, competitive growth, YPD PMID:23103169; null, homozygous diploid, competitive growth, glycerol medium (YPG) PMID:23103169; 3 more
- PEP4: null, competitive growth, minimal medium, Relative fitness score: 0.984 PMID:18622397; null, homozygous diploid, competitive growth, synthetic complete medium (SC) PMID:23103169
- PEP7: null, homozygous diploid, competitive growth, YPD, Relative fitness score: 0.873 PMID:15716499; null, homozygous diploid, competitive growth, YPD (16 h) PMID:16738548; null, homozygous diploid, competitive growth, YPD PMID:23103169; 4 more
- PEP8 (retromer subunit PEP8): null, competitive growth, minimal medium, Relative fitness score: 0.756 PMID:18622397; null, homozygous diploid, competitive growth, YPD PMID:23103169; null, homozygous diploid, competitive growth, glycerol medium (YPG) PMID:23103169; 3 more
- PER1: null, homozygous diploid, competitive growth, YPD, Relative fitness score: 0.908 PMID:15716499; null, competitive growth, minimal medium, Relative fitness score: 0.925 PMID:18622397; null, homozygous diploid, competitive growth, YPD PMID:23103169; 4 more
- PER33: null, competitive growth, minimal medium, Relative fitness score: 0.992 PMID:18622397; null, homozygous diploid, competitive growth, conditions that mimic Phase I of a batch fermentation (equiv PMID:24040173
- PES4 (Pes4p): null, competitive growth, minimal medium, Relative fitness score: 0.995 PMID:18622397
- PET100: null, homozygous diploid, competitive growth, YPD, Relative fitness score: 0.876 PMID:15716499; null, homozygous diploid, competitive growth, YPD (16 h) PMID:16738548; null, homozygous diploid, competitive growth, YPD PMID:23103169; 4 more
- PET111: null, homozygous diploid, competitive growth, YPD, Relative fitness score: 0.86 PMID:15716499; overexpression, competitive growth, decreased abundance within the barFLEX overexpression collection arrayed after 20 generations of poo PMID:23050238
- PET112: null, homozygous diploid, competitive growth, YPD, Relative fitness score: 0.954 PMID:15716499; null, homozygous diploid, competitive growth, YPD PMID:23103169; null, homozygous diploid, competitive growth, glycerol medium (YPG) PMID:23103169; 2 more
- PET117: null, homozygous diploid, competitive growth, YPD, Relative fitness score: 0.942 PMID:15716499; null, homozygous diploid, competitive growth, YPD PMID:23103169; null, homozygous diploid, competitive growth, glycerol medium (YPG) PMID:23103169; 2 more
- PET122: null, homozygous diploid, competitive growth, YPD, Relative fitness score: 0.942 PMID:15716499; null, competitive growth, minimal medium, Relative fitness score: 0.949 PMID:18622397; null, homozygous diploid, competitive growth, YPD PMID:23103169; 4 more
- PET123: null, homozygous diploid, competitive growth, YPD, Relative fitness score: 0.919 PMID:15716499; null, homozygous diploid, competitive growth, YPD (16 h) PMID:16738548; null, competitive growth, minimal medium, Relative fitness score: 0.998 PMID:18622397; 5 more
- PET127: null, homozygous diploid, competitive growth, glycerol medium (YPG) PMID:23103169; null, homozygous diploid, competitive growth, rich medium (YPD) w/6% ethanol (ETH) PMID:23103169
- PET130: null, homozygous diploid, competitive growth, YPD, Relative fitness score: 0.923 PMID:15716499; null, homozygous diploid, competitive growth, YPD (16 h) PMID:16738548; null, homozygous diploid, competitive growth, YPD PMID:23103169; 3 more
- PET18: null, competitive growth, minimal medium, Relative fitness score: 0.997 PMID:18622397
- PET191: null, homozygous diploid, competitive growth, YPD, Relative fitness score: 0.947 PMID:15716499; null, competitive growth, minimal medium, Relative fitness score: 0.9 PMID:18622397; null, homozygous diploid, competitive growth, YPD PMID:23103169; 3 more
- PET20: null, competitive growth, minimal medium, Relative fitness score: 0.985 PMID:18622397; null, homozygous diploid, competitive growth, glycerol medium (YPG) PMID:23103169; null, homozygous diploid, competitive growth, rich medium (YPD) w/6% ethanol (ETH) PMID:23103169
- PET309: null, homozygous diploid, competitive growth, YPD, Relative fitness score: 0.787 PMID:15716499; null, homozygous diploid, competitive growth, YPD PMID:23103169; null, homozygous diploid, competitive growth, glycerol medium (YPG) PMID:23103169; 3 more
- PET494: null, competitive growth, minimal medium, Relative fitness score: 0.993 PMID:18622397; null, homozygous diploid, competitive growth, YPD PMID:23103169; null, homozygous diploid, competitive growth, glycerol medium (YPG) PMID:23103169; 2 more
- PET54: null, homozygous diploid, competitive growth, YPD, Relative fitness score: 0.924 PMID:15716499; null, homozygous diploid, competitive growth, YPD PMID:23103169; null, homozygous diploid, competitive growth, glycerol medium (YPG) PMID:23103169; 2 more
- PET8: null, homozygous diploid, competitive growth, YPD, Relative fitness score: 0.884 PMID:15716499; null, competitive growth, minimal medium, Relative fitness score: 0.982 PMID:18622397; null, homozygous diploid, competitive growth, YPD PMID:23103169; 3 more
- PEX1: null, competitive growth, minimal medium, Relative fitness score: 0.866 PMID:18622397; null, homozygous diploid, competitive growth, YPD PMID:23103169; null, homozygous diploid, competitive growth, glycerol medium (YPG) PMID:23103169; 2 more
- PEX10: null, homozygous diploid, competitive growth, YPD, Relative fitness score: 0.972 PMID:15716499; null, competitive growth, minimal medium, Relative fitness score: 0.903 PMID:18622397; null, homozygous diploid, competitive growth, rich medium (YPD) w/6% ethanol (ETH) PMID:23103169
- PEX12: null, competitive growth, minimal medium, Relative fitness score: 0.908 PMID:18622397; null, homozygous diploid, competitive growth, rich medium (YPD) w/6% ethanol (ETH) PMID:23103169; null, homozygous diploid, competitive growth, synthetic oak exudate medium (OAK) PMID:23103169
- PEX13: null, competitive growth, minimal medium, Relative fitness score: 0.908 PMID:18622397; null, homozygous diploid, competitive growth, YPD PMID:23103169; null, homozygous diploid, competitive growth, rich medium (YPD) w/6% ethanol (ETH) PMID:23103169; 1 more
- PEX14: null, competitive growth, minimal medium, Relative fitness score: 0.899 PMID:18622397; null, homozygous diploid, competitive growth, rich medium (YPD) w/6% ethanol (ETH) PMID:23103169
- PEX15: null, systematic mutation set, synthetic complete medium (SC) PMID:12140549; null, homozygous diploid, competitive growth, YPD (16 h) PMID:16738548; null, competitive growth, minimal medium, Relative fitness score: 0.922 PMID:18622397; 3 more
- PEX17: null, competitive growth, minimal medium, Relative fitness score: 0.941 PMID:18622397; null, homozygous diploid, competitive growth, rich medium (YPD) w/6% ethanol (ETH) PMID:23103169
- PEX19: null, competitive growth, minimal medium, Relative fitness score: 0.956 PMID:18622397; null, homozygous diploid, competitive growth, rich medium (YPD) w/6% ethanol (ETH) PMID:23103169; null, homozygous diploid, competitive growth, synthetic oak exudate medium (OAK) PMID:23103169
- PEX2: null, competitive growth, minimal medium, Relative fitness score: 0.912 PMID:18622397
- PEX21: null, competitive growth, minimal medium, Relative fitness score: 0.956 PMID:18622397
- PEX22: null, competitive growth, minimal medium, Relative fitness score: 0.897 PMID:18622397; null, homozygous diploid, competitive growth, rich medium (YPD) w/6% ethanol (ETH) PMID:23103169; null, homozygous diploid, competitive growth, synthetic oak exudate medium (OAK) PMID:23103169
- PEX25: null, competitive growth, minimal medium, Relative fitness score: 0.952 PMID:18622397
- PEX27: null, competitive growth, minimal medium, Relative fitness score: 0.981 PMID:18622397
- PEX28: null, competitive growth, minimal medium, Relative fitness score: 0.999 PMID:18622397
- PEX29: null, homozygous diploid, competitive growth, YPD (16 h) PMID:16738548; null, homozygous diploid, competitive growth, synthetic complete medium (SC) PMID:23103169; null, homozygous diploid, competitive growth, synthetic oak exudate medium (OAK) PMID:23103169
- PEX3: null, homozygous diploid, competitive growth, YPD, Relative fitness score: 0.975 PMID:15716499; null, competitive growth, minimal medium, Relative fitness score: 0.941 PMID:18622397; null, homozygous diploid, competitive growth, YPD PMID:23103169; 2 more
- PEX30 (peroxisome biogenesis protein): null, homozygous diploid, competitive growth, YPD (16 h) PMID:16738548; null, homozygous diploid, competitive growth, rich medium (YPD) w/6% ethanol (ETH) PMID:23103169; null, homozygous diploid, competitive growth, synthetic complete medium (SC) PMID:23103169; 1 more
- PEX31: null, competitive growth, minimal medium, Relative fitness score: 0.994 PMID:18622397
- PEX32: null, homozygous diploid, competitive growth, YPD, Relative fitness score: 0.831 PMID:15716499; null, homozygous diploid, competitive growth, YPD (16 h) PMID:16738548; null, competitive growth, minimal medium, Relative fitness score: 0.91 PMID:18622397; 5 more
- PEX34: null, homozygous diploid, competitive growth, synthetic complete medium (SC) PMID:23103169
- PEX35: null, competitive growth, minimal medium, Relative fitness score: 0.998 PMID:18622397
- PEX39: reduction of function, competitive growth, minimal medium, Relative fitness score: 0.999 PMID:18622397
- PEX4: null, competitive growth, minimal medium, Relative fitness score: 0.899 PMID:18622397; null, homozygous diploid, competitive growth, rich medium (YPD) w/6% ethanol (ETH) PMID:23103169
- PEX5: null, competitive growth, minimal medium, Relative fitness score: 0.84 PMID:18622397; null, homozygous diploid, competitive growth, rich medium (YPD) w/6% ethanol (ETH) PMID:23103169
- PEX6: null, competitive growth, minimal medium, Relative fitness score: 0.891 PMID:18622397
- PEX7: null, competitive growth, minimal medium, Relative fitness score: 0.994 PMID:18622397
- PEX8: null, competitive growth, minimal medium, Relative fitness score: 0.854 PMID:18622397; null, homozygous diploid, competitive growth, rich medium (YPD) w/6% ethanol (ETH) PMID:23103169
- PEX9: null, competitive growth, minimal medium, Relative fitness score: 0.996 PMID:18622397
- PFA3: null, competitive growth, minimal medium, Relative fitness score: 0.95 PMID:18622397; null, homozygous diploid, competitive growth, synthetic complete medium (SC) PMID:23103169
- PFA4: null, systematic mutation set, alkaline conditions (pH 8) PMID:12140549; null, homozygous diploid, competitive growth, YPD PMID:23103169; null, homozygous diploid, competitive growth, glycerol medium (YPG) PMID:23103169; 1 more
- PFA5: overexpression, competitive growth, decreased abundance within the barFLEX overexpression collection arrayed after 20 generations of poo PMID:23050238
- PFD1: null, homozygous diploid, competitive growth, YPD, Relative fitness score: 0.942 PMID:15716499; null, homozygous diploid, competitive growth, YPD (16 h) PMID:16738548; null, homozygous diploid, competitive growth, glycerol medium (YPG) PMID:23103169; 3 more
- PFF1 (Pff1p): null, competitive growth, minimal medium, Relative fitness score: 0.944 PMID:18622397; overexpression, competitive growth, decreased abundance within the barFLEX overexpression collection arrayed after 20 generations of poo PMID:23050238
- PFK1: null, homozygous diploid, competitive growth, YPD, Relative fitness score: 0.892 PMID:15716499; null, homozygous diploid, competitive growth, YPD (16 h) PMID:16738548; null, homozygous diploid, competitive growth, YPD PMID:23103169; 4 more
- PFK2: null, homozygous diploid, competitive growth, YPD, Relative fitness score: 0.883 PMID:15716499; null, competitive growth, minimal medium, Relative fitness score: 0.833 PMID:18622397; overexpression, competitive growth, decreased abundance within the barFLEX overexpression collection arrayed after 20 generations of poo PMID:23050238; 5 more
- PFK26 (6-phosphofructo-2-kinase): overexpression, competitive growth, decreased abundance within the barFLEX overexpression collection arrayed after 20 generations of poo PMID:23050238; null, homozygous diploid, competitive growth, YPD PMID:23103169; null, homozygous diploid, competitive growth, rich medium (YPD) w/6% ethanol (ETH) PMID:23103169
- PFK27: null, competitive growth, minimal medium, Relative fitness score: 0.945 PMID:18622397
- PFS2: reduction of function, competitive growth, minimal medium, Relative fitness score: 0.933 PMID:18622397
- PFU1: null, systematic mutation set, synthetic complete medium (SC) PMID:12140549; null, systematic mutation set, synthetic medium (synthetic complete - thr medium) PMID:12140549; null, competitive growth, minimal medium, Relative fitness score: 0.997 PMID:18622397; 1 more
- PFY1: reduction of function, competitive growth, minimal medium, Relative fitness score: 0.990 PMID:18622397
- PGA1: reduction of function, competitive growth, minimal medium, Relative fitness score: 0.991 PMID:18622397
- PGC1: null, competitive growth, minimal medium, Relative fitness score: 0.997 PMID:18622397
- PGD1: null, homozygous diploid, competitive growth, YPD, Relative fitness score: 0.902 PMID:15716499; null, homozygous diploid, competitive growth, YPD PMID:23103169; null, homozygous diploid, competitive growth, glycerol medium (YPG) PMID:23103169; 3 more
- PGI1: reduction of function, competitive growth, minimal medium, Relative fitness score: 0.741 PMID:18622397
- PGM1: null, competitive growth, minimal medium, Relative fitness score: 0.999 PMID:18622397; null, homozygous diploid, competitive growth, synthetic complete medium (SC) PMID:23103169
- PGM2: null, competitive growth, minimal medium, Relative fitness score: 0.994 PMID:18622397
- PHA2 (prephenate dehydratase PHA2): null, systematic mutation set, synthetic medium (minimal +his/leu/ura medium) PMID:12140549; null, competitive growth, minimal medium, Relative fitness score: 0.86 PMID:18622397
- PHB1: null, competitive growth, minimal medium, Relative fitness score: 0.977 PMID:18622397
- PHB2: null, competitive growth, minimal medium, Relative fitness score: 0.93 PMID:18622397; null, homozygous diploid, competitive growth, glycerol medium (YPG) PMID:23103169
